Organism: Homo sapiens
Source: Harmonizome dataset GAD Gene-Disease Associations
Set type: disease
Association: gene-disease associations curated from genetic association studies
Measurement: genetic association by data aggregation from genome-wide association and other genetic association studies

Genes (88):
- ACTN1 (actinin alpha 1)
- ADAM28 (ADAM metallopeptidase domain 28)
- AFF3 (ALF transcription elongation factor 3)
- AGAP1 (ArfGAP with GTPase domain, ankyrin repeat and PH domain 1)
- ANK3 (ankyrin 3)
- ARHGAP20 (Rho GTPase activating protein 20)
- ASAP2 (ArfGAP with SH3 domain, ankyrin repeat and PH domain 2)
- ATF6B (activating transcription factor 6 beta)
- BBX (BBX high mobility group box domain containing)
- BCAN (brevican)
- BLTP2 (bridge-like lipid transfer protein family member 2)
- CAMK1D (calcium/calmodulin dependent protein kinase ID)
- CCDC6 (coiled-coil domain containing 6)
- CCL27 (C-C motif chemokine ligand 27)
- CD59 (CD59 molecule (CD59 blood group))
- CETP (cholesteryl ester transfer protein)
- CKS2 (CDC28 protein kinase regulatory subunit 2)
- CLVS2 (clavesin 2)
- CMBL (carboxymethylenebutenolidase homolog)
- CNTFR (ciliary neurotrophic factor receptor)
- CNTN1 (contactin 1)
- COL1A2 (collagen type I alpha 2 chain)
- COL23A1 (collagen type XXIII alpha 1 chain)
- CTNNA2 (catenin alpha 2)
- DCC (DCC netrin 1 receptor)
- DDX20 (DEAD-box helicase 20)
- DLGAP1 (DLG associated protein 1)
- DNER (delta/notch like EGF repeat containing)
- DOK6 (docking protein 6)
- EMID1 (EMI domain containing 1)
- ENTREP2 (endosomal transmembrane epsin interactor 2)
- EPHB1 (EPH receptor B1)
- EYA4 (EYA transcriptional coactivator and phosphatase 4)
- FAM13A (family with sequence similarity 13 member A)
- FSTL5 (follistatin like 5)
- GABBR2 (gamma-aminobutyric acid type B receptor subunit 2)
- GABRA1 (gamma-aminobutyric acid type A receptor subunit alpha1)
- GRAMD1B (GRAM domain containing 1B)
- GRM7 (glutamate metabotropic receptor 7)
- HOMER1 (homer scaffold protein 1)
- IFI27L1 (interferon alpha inducible protein 27 like 1)
- IGFBP7 (insulin like growth factor binding protein 7)
- INKA2 (inka box actin regulator 2)
- KCNQ1 (potassium voltage-gated channel subfamily Q member 1)
- KIAA0825 (KIAA0825)
- KLHDC10 (kelch domain containing 10)
- KLHL3 (kelch like family member 3)
- LAMP1 (lysosome associated membrane protein 1)
- LINGO2 (leucine rich repeat and Ig domain containing 2)
- LMO1 (LIM domain only 1)
- LOC100128160
- LRRC55 (leucine rich repeat containing 55)
- LRRC74A (leucine rich repeat containing 74A)
- LSAMP (limbic system associated membrane protein)
- MACROD2 (mono-ADP ribosylhydrolase 2)
- MAGI2 (membrane associated guanylate kinase, WW and PDZ domain containing 2)
- MEF2A (myocyte enhancer factor 2A)
- MSI2 (musashi RNA binding protein 2)
- NAV2 (neuron navigator 2)
- NRG1 (neuregulin 1)
- OXTR (oxytocin receptor)
- PAPPA2 (pappalysin 2)
- PARVA (parvin alpha)
- PHRF1 (PHD and ring finger domains 1)
- PIEZO1 (piezo type mechanosensitive ion channel component 1 (Er blood group))
- PLB1 (phospholipase B1)
- PLCG2 (phospholipase C gamma 2)
- PROCA1 (protein interacting with cyclin A1)
- PTPRD (protein tyrosine phosphatase receptor type D)
- RBFOX1 (RNA binding fox-1 homolog 1)
- SERINC5 (serine incorporator 5)
- SERPINI1 (serpin family I member 1)
- SLC38A4 (solute carrier family 38 member 4)
- SMOC2 (SPARC related modular calcium binding 2)
- SNX18 (sorting nexin 18)
- SORBS1 (sorbin and SH3 domain containing 1)
- SORCS1 (sortilin related VPS10 domain containing receptor 1)
- STC1 (stanniocalcin 1)
- STOML3 (stomatin like 3)
- TEX36 (testis expressed 36)
- TMEM8B (transmembrane protein 8B)
- TMOD1 (tropomodulin 1)
- TRIM61 (tripartite motif containing 61)
- TYR (tyrosinase)
- UBE4B (ubiquitination factor E4B)
- ZFP14 (ZFP14 zinc finger protein)
- ZMAT4 (zinc finger matrin-type 4)
- ZNF385B (zinc finger protein 385B)

Set: arteries
